Gene list: reduced enamel thickness
Species: Mus musculus (genes given as human orthologs)
Database: Harmonizome dataset MPO Gene-Phenotype Associations
Description: thin hard coating of the exposed portion of the tooth (Mammalian Phenotype Ontology, MP_0002577)
Link: http://www.informatics.jax.org/searches/Phat.cgi?id=MP:0002577
Set type: phenotype
Association: gene-phenotype associations from phenotyping studies of knockout mice
Measurement: association by various assays depending on phenotype

Genes (7):
- AGPAT2 (1-acylglycerol-3-phosphate O-acyltransferase 2)
- AMELY (amelogenin Y-linked)
- ENAM (enamelin)
- GJA1 (gap junction protein alpha 1)
- MMP20 (matrix metallopeptidase 20)
- MSX2 (msh homeobox 2)
- SP6 (Sp6 transcription factor)
